GO term: sarcoplasmic reticulum
Species: Danio rerio
Database: Gene Ontology annotations
Description: A fine reticular network of membrane-limited elements that pervades the sarcoplasm of a muscle cell; continuous over large portions of the cell and with the nuclear envelope; that part of the endoplasmic reticulum specialized for calcium release, uptake and storage.
Identifier: GO:0016529
Parent terms: is a endoplasmic reticulum; part of sarcoplasm
Child terms with annotated genes: terminal cisterna (2); sarcoplasmic reticulum membrane (22); sarcoplasmic reticulum lumen (8)
Aspect: cellular component
Evidence codes: IBA biological aspect of ancestor; IEA electronic annotation; ISS sequence or structural similarity

Genes annotated directly (3):
- thbs4b (thrombospondin 4b): located in, ISS; IEA
- mtmr12 (myotubularin related protein 12): located in, ISS; IEA
- slc30a7 (solute carrier family 30 member 7): located in, ISS; IEA

Genes annotated directly: located in, IEA (9):
- ank1a (ankyrin 1, erythrocytic a)
- ank1b (ankyrin 1, erythrocytic b)
- casq1a (calsequestrin 1a)
- casq1b (calsequestrin 1b)
- s100a1 (S100 calcium binding protein A1)
- si:ch211-266g18.10 (si:ch211-266g18.10)
- thbs1a (thrombospondin 1a)
- thbs1b (thrombospondin 1b)
- trdn (triadin)

Genes annotated directly: is active in, IBA (6):
- jph1a (junctophilin 1a)
- ryr3 (ryanodine receptor 3)
- akap6 (A-kinase anchoring protein 6)
- syne1a (spectrin repeat containing, nuclear envelope 1a)
- itpr2 (inositol 1,4,5-trisphosphate receptor, type 2)
- pln1 (phospholamban 1)

Further genes annotated to more specific terms (21):
- calub (calumenin b)
- ryr2b (ryanodine receptor 2b (cardiac))
- si:dkey-28b4.8 (si:dkey-28b4.8)
- atp2a1l (ATPase sarcoplasmic/endoplasmic reticulum Ca2+ transporting 1, like)
- calua (calumenin a)
- srlb (sarcalumenin b)
- reep5 (receptor accessory protein 5)
- atp2a2b (ATPase sarcoplasmic/endoplasmic reticulum Ca2+ transporting 2b)
- ryr1b (ryanodine receptor 1b (skeletal))
- pkd2 (polycystic kidney disease 2)
- klhl41b (kelch like family member 41b)
- ryr2a (ryanodine receptor 2a (cardiac))
- atp2a3 (ATPase sarcoplasmic/endoplasmic reticulum Ca2+ transporting 3)
- ryr1a (ryanodine receptor 1a (skeletal))
- tmem38a (transmembrane protein 38A)
- calr (calreticulin)
- klhl41a (kelch like family member 41a)
- calr3b (calreticulin 3b)
- atp2a2a (ATPase sarcoplasmic/endoplasmic reticulum Ca2+ transporting 2a)
- pln2 (phospholamban 2)
- srla (sarcalumenin a)
